Organism: Danio rerio
Source: Gene Ontology annotations
Aspect: biological process
Evidence codes: IEA electronic annotation

Genes annotated directly (1):
- nme2b.1 (NME/NM23 nucleoside diphosphate kinase 2b, tandem duplicate 1): involved in, IEA

Further genes annotated to more specific terms (205):
acaca, acacb, aclya, aclyb, acot11a, acot11b, acot16, acot17, acot18, acot20, acot21, acot22, acot23, acot7, acot9.1, acsl3a, acsl5, acss1, acss2, acss2l, ada, ada2a, ada2b, adcy1b, adcy2a,
adcy2b, adcy3a, adcy3b, adcy5, adcy6a, adcy6b, adcy7, adcy9a, adi1, adpgk2, adsl, adss1, adss2, adss2l, afmid, ahcy, ak1, ak2, ak3, aldob, aldoca, aldocb, ampd2a, ampd2b, ampd3a,
apip, aspdh, atp5f1c, atp5f1e, atp5mf, atp6v1ab, becn1, ccdc18, cgasa, dcakd, dck, dguok, dnph1, elovl1b, elovl6, elovl7a, eno1a, eno4, enoph1, fitm2, g6pd, gapdh, gc2, gck, gmps,
gpia, gpib, gucy1a2, gucy1b2, gucy2ca, gucy2cb, gucy2d, gucy2f, gucy2g, guk1a, h6pd, haao, hkdc1, hmgcra, hmgcrb, hmgcs1, impdh1a, impdh1b, impdh2, insra, kmo, kynu, macrod1, macrod2, mapda,
mdh1aa, mdh1b, mri1, mrpl24, mt-atp8, mtap, mvda, nadk2, nampt1, nampt2, nampt3.1, nampt3.2, nampt4.1, naprt, naxd, naxe, nme2a, nme3, nme4, nme5, nme6, nme7, nme9, nmnat1, nmnat2,
nmnat3, nppa, nppb, nppc, npr1a, npr1b, npr2, nt5c1aa, nt5c1ab, nt5c1bb, nt5c2a, nt5c2b, nudt1, nudt15, nudt17, nudt18, nudt7, opa1, paics, pank1a, pank2, pank4, papss2b, parga, pargl,
pde2a, pde4a, pde4bb, pde8b, pde9ac, pdha1a, pdha1b, pdhx, pfas, pfkla, pfklb, pfkmb, pfkpa, pfkpb, pgam1b, pgd, pgls, pkma, pkmb, pnp4a, pnp6, ppcdc, prtfdc1a, ran, samhd1a,
sarm1, shpk, si:cabz01112025.1, si:ch211-132f19.7, si:ch211-140m22.7, si:ch73-236c18.8, si:ch73-236c18.9, si:dkey-206f10.1, si:dkey-219c10.4, si:dkey-21c1.4, si:dkey-22n8.3, si:dkey-261j15.2, si:dkey-37g12.1, si:dkey-97m3.1, slc25a13, slc25a22a, slc25a22b, suclg2, tk2, tkta, tpi1a, tpi1b, ttr, ugl, uox,
urad, uraha, urahb, wu:fc97h11, xdh

GO term: purine-containing compound metabolic process
The chemical reactions and pathways involving a purine-containing compound, i.e. any compound that contains purine or a formal derivative thereof.
Identifier: GO:0072521
Synonyms: purine and derivative metabolic process; purine-containing compound metabolism
Parent terms: is a metabolic process
Child terms with annotated genes: purine nucleobase metabolic process (9); purine nucleotide metabolic process (142); acyl-CoA metabolic process (31); coenzyme A metabolic process (8); purine nucleoside bisphosphate metabolic process (1); purine nucleoside metabolic process (18); urate metabolic process (4); purine-containing compound biosynthetic process (107); purine-containing compound catabolic process (50)
